response to boron-containing substance
Arabidopsis thaliana, Gene Ontology annotations

Any process that results in a change in state or activity of a cell or an organism (in terms of movement, secretion, enzyme production, gene expression, etc.) as a result of a boron-containing substance stimulus.

Identifier: GO:0010036
Synonyms: response to boron
Parent terms: is a response to chemical
Child terms with annotated genes: cellular response to boron-containing substance levels (6)
Aspect: biological process
Evidence codes: IDA direct assay; IEP expression pattern; IMP mutant phenotype

Genes annotated directly (3):
- BOR1 (HCO3- transporter family): involved in, IEP PMID:16103374; IDA PMID:27449211
- DL1 (dynamin-like protein): involved in, IMP PMID:27449211
- NIP5;1 (NOD26-like intrinsic protein 5;1): acts upstream of or within, IEP PMID:16679457; IMP PMID:16679457

Further genes annotated to more specific terms (3):
- BOR4 (HCO3- transporter family)
- NIP6;1 (NOD26-like intrinsic protein 6;1)
- WRKY6 (WRKY family transcription factor)
